Disease: conduct disorder
Species: Xenopus tropicalis
Database: Alliance of Genome Resources disease annotations
Description: A specific developmental disorder marked by a pattern of repetitive behavior wherein the rights of others or social norms are violated.
Identifier: DOID:12995
Synonyms: behavior disorder; conduct disorders
Parent terms: is a Attention Deficit and Disruptive Behavior Disorders
Evidence codes: IEA electronic annotation

Associated genes (4):
- acp1 (acid phosphatase 1): implicated via orthology, IEA based on ACP1 (Hsa)
- ar (androgen receptor): implicated via orthology, IEA based on AR (Hsa)
- drd4 (dopamine receptor D4): implicated via orthology, IEA based on DRD4 (Hsa)
- htr1b (5-hydroxytryptamine (serotonin) receptor 1B, G protein-coupled): implicated via orthology, IEA based on HTR1B (Hsa)
